Organism: Caenorhabditis elegans
Source: Alliance of Genome Resources curated wild-type expression

Genes expressed here (2):
- dbl-1 (Protein dbl-1): (Nematoda Life Stage, in situ reporter) PMID:9847238
- ceh-2 (Homeobox protein ceh-2): (Nematoda Life Stage, immunohistochemistry) PMID:12810585; (Nematoda Life Stage, in situ reporter) PMID:12810585

Structure: pm2L
Pharyngeal muscle cell (nucleus)
Identifier: WBbt:0004330
Parent terms: is a pm2 precursor
